Organism: Homo sapiens
Source: PathWhiz, Enrichment Map gene sets

Genes (13):
CMPK1, CTPS1, DCK, DCTD, NME1, NT5C, RRM1, RRM2, RRM2B, SLC28A1, SLC28A3, SLC29A1, TYMS

Pathway: Gemcitabine Metabolism Pathway
Identifier: PW000579
